# pyrimidine-containing compound transmembrane transport

Organism: Macaca mulatta
Source: Gene Ontology annotations
Aspect: biological process
Evidence codes: IEA electronic annotation

The process in which a pyrimidine-containing compound is transported across a membrane. A pyrimidine-containing compound is any compound that contains pyrimidine or a formal derivative thereof.

Genes annotated directly: involved in, IEA (4):
SLC28A1, SLC28A2, SLC28A3, SLC29A2

Further genes annotated to more specific terms (10):
SLC19A2 SLC25A36 SLC25A19 SLC44A4 SLC22A1 SLC22A2 SLC29A3 HSP90AB1 SLC19A3 SLC29A1

Identifier: GO:0072531
Synonyms: pyrimidine-containing compound membrane transport
Parent terms: is a transmembrane transport; is a nitrogen compound transport
Child terms with annotated genes: uridine transmembrane transport (7); thiamine transmembrane transport (6); pyrimidine nucleobase transmembrane transport (2); pyrimidine nucleotide import into mitochondrion (1)
